# atrial heart septal defect 9

Organism: Danio rerio
Source: Alliance of Genome Resources disease annotations
Evidence codes: IEA electronic annotation

An atrial heart septal defect that has material basis in heterozygous mutation in the GATA6 gene on chromosome 18q11.

Associated genes (1):
- gata6 (GATA binding protein 6): implicated via orthology, IEA based on GATA6 (Hsa)

Identifier: DOID:0110114
Synonyms: ASD9; atrial septal defect 9
Parent terms: is a autosomal dominant disease; is a atrial heart septal defect
